Organism: Homo sapiens
Source: Enrichr library Reactome 2022
Set type: genes taking part in a curated pathway
Resource: https://reactome.org/download-data

Genes (24):
CDK5R1, GOLGA2, CAPNS2, C1QBP, APP, BCL2L11, CAPN2, LMNB1, JUN, CDC25B, LMNA, FASLG, PRDX2, CAPNS1, CDKN2A, FOXO3, CDK5, YWHAE, TP53, CDC25A, CAPN1, ERC2, CDC25C, PRDX1

Gene list: Defective Intrinsic Pathway For Apoptosis R-HSA-9734009
